essential hypertension
Homo sapiens, Harmonizome dataset DISEASES Text-mining Gene-Disease Association Evidence Scores

A hypertension with no known cause. It is the most common type of hypertension. (Human Disease Ontology, DOID_10825)

Set type: disease
Association: gene-disease associations from automated text-mining of biomedical literature
Measurement: association by text-mining

Genes (334):
REN, ACE, AGT, NPPA, ADD1, INS, CYP11B2, GNB3, ALB, DNAH8, KNG1, NR3C2, SELENBP1, AGTR1, EDN1, HSD11B2, PPBP, DBH, NOS3, POMC, CRP, ADRB1, ADRB2, WNK4, ADM,
GRK4, MGAM, NEDD4L, AVP, PTH, APOB, SERPINE1, WNK1, ADD2, ADRA1D, ACE2, SCNN1G, KLK1, UTS2, NPY, LEP, MME, SCNN1B, CALM3, CALM2, CALM1, VWF, CLCNKB, ADRA2B, ADD3,
NTS, CHGA, DNM2, PLG, INSR, BDKRB2, SOD2, COG2, PTGIS, EMILIN1, EDNRA, CFAP299, TMEM38A, CALCA, PLAT, MLX, NR3C1, SLC12A3, KLKB1, APOA1, CYP4A11, SLC7A1, LATS2, EDN2, THBD,
ADRA1A, SELP, CYP11B1, PLCD3, MGP, FMO3, ATP2B1, SELE, MTHFR, SLC6A2, STK39, IRX2-DT, CD164L2, KIN, PPARG, PNMT, IL6, NFYB, CTF1, GCGR, NPPB, NPPC, ADRB3, TAC1, ADCY2,
TRPC3, ICAM1, LPA, NPR3, CMA1, CAT, F11R, AMBP, GPX1, HPR, LPL, MTMR4, RGS2, CST3, RETN, GCG, PCP2, RENBP, SLC9A2, PF4, TBK1, B2M, GPX4, KCNJ5, HP,
IGF1, VAT1, ZNF652, WSCD2, PRR11, GPX5, APOA2, SLC9A5, TGFB1, LACTB, VCAM1, DECR1, KCNMB1, PRAM1, RNPEP, CPSF4, KCNG3, ATP1A4, TNF, PRDM8, APOE, PLA2G7, CCNA2, MEX3C, PPP1R12C,
PRSS8, PSTK, SLC8A1, RABAC1, TIMP1, SERPINA6, DHX15, PLEKHA7, RPS19, PSMG4, LEPR, ATP11A, YME1L1, IRS1, SERPINC1, TOR2A, CYP4F2, GOSR1, ERAP1, NEDD4, ADRA2A, GOSR2, COMT, ATP1B1, LRBA,
PRCP, BFAR, CYP17A1, SCN7A, UTS2R, ULK4, LCAT, DCLRE1C, ATP1A1, ENPEP, TBXAS1, AVPR1A, NXPH4, FGD1, ALPK2, UFL1, TH, P2RY2, ATP6AP2, PRL, HSD3B1, DNAJB11, SLC6A18, NDUFAF1, SLC9A8,
GPRC5B, APOC3, SNX5, SLC6A9, BSND, KYNU, SLC9B2, DDC, PTGIR, SPP1, CACNB2, SLC9A1, CAST, CYP2C9, SLC6A15, CD2, OGN, CYP2J2, LEMD1, ECE2, DLL1, DRD1, ECE1, APCDD1, TRH,
IGLV3-9, SLC9A9, GTF2IRD2, FOS, HAP1, HSD11B1, CSN3, MIRLET7E, SUCLG2, FKBP1B, OR10A4, BDKRB1, SLC6A11, SCGB1A1, ABCC9, CCL2, NR5A1, NEFH, SCNN1A, NPS, SGK1, TRPC5, FBL, ACADSB, UBR5,
SLC4A1, F7, CCDC27, SLC13A1, MTR, TANC2, VIP, EDN3, C1QTNF5, HBA2, SLCO4C1, ATP5PF, ATP13A1, EXOC7, HSD17B6, CRH, PLCD1, HCCAT5, IGLV2-8, PPM1E, GPA33, SHROOM3, HNRNPAB, ULK3, NPFF,
AGTR2, PNMA6A, LDLR, SCARB2, ETV3, ADHFE1, IGLV1-36, FGF5, FBLL1, KCNJ1, NAP1L2, NPR1, IGLL5, CD36, POMP, MYH9, CCT4, MMP9, SNX1, FBN1, UMOD, AIRE, PON1, OTP, PDE5A,
HBA1, SPTA1, SRI, RGS5, SLC9A6, IRS2, HLA-DMA, ARL6IP5, ABR, NOS1, CYBA, SST, CYP2D7, SLC24A4, SLC24A3, TREH, DNM1, PNMA1, SOAT1, NTSR1, RHOA, LNPEP, F2, CYP2D6, SLC20A1,
SCARB1, NOS2, RAMP2, HMOX2, TSGA10, HBD, HBB, HLA-DRB1, HLA-A
